mantle zone of r2Lim
Mus musculus (genes given as human orthologs), Harmonizome dataset Allen Brain Atlas Adult Mouse Brain Tissue Gene Expression Profiles

Set type: tissue
Association: gene-tissue associations by differential expression of gene across tissues
Measurement: gene expression by in situ hybridization

High expression (391):
AP1G2, HDDC2, RASSF10, PKN3, RWDD1, NINJ1, KLHL27, DMP1, RHBDD3, XK, MCAM, CYREN, STK32A, DACH2, KLRG1, NCF1, RAMAC, BLZF1, DFFA, NIF3L1, SUPT4H1, UFD1, FBXL18, IPO11, TIMM10,
SLC41A2, NIPBL, KCNJ14, SARM1, GORAB, CFL2, RMC1, UTS2, MRPL21, CDX4, LAYN, CHODL, ADAMTS14, ORAI1, PACRG, CIDEC, THRSP, CRYGS, SCAMP1, EVPL, TPD52L3, ADRA1A, PAPPA, CDK1, WDR7,
NXPE3, AHNAK2, CD55, OSTF1, BOD1, FGF1, TAB3, NOG, KCNRG, PTCD3, IGSF10, PLAU, OR4B1, CACYBP, CASP14, NECTIN4, CISD3, L3MBTL4, AP1M1, EIF1AX, RBAK, HIF1AN, CKAP5, DCAF5, P2RX5,
EID3, PFDN1, SLC5A7, ZGRF1, TMEM121, NABP1, TTK, FAM8A1, KLHL6, PDGFD, KIF6, IDI1, TNS1, GRAP, TIMM8A, EPRS1, IRX3, CCT3, USP14, NME1, RUVBL2, ARL16, CCDC191, TECR, CDKN3,
ORC1, COQ10A, UBR1, R3HCC1L, BCL2, RADX, CYB5R1, SMC1A, ASXL1, MUTYH, UTS2B, GTF2A1L, ADIPOR1, TMEM126B, LGMN, PARD3B, RNF113A, ZCRB1, SLC25A30, MAEA, ITM2A, CAPN2, PYGB, MEP1B, MSANTD1,
SENP5, LARP4, SHISAL2B, ITGA9, FLT4, CD151, STIP1, KLHL40, BCL2L13, SLC35F2, STAR, CRYGN, SLC18A3, PPP2R2D, SCRN3, APOBR, RASSF6, DQX1, ZNF420, COX6B1, UPP2, P2RX6, ZSCAN22, TSKS, TRIAP1,
GAL3ST1, RIOX1, HARS1, LZTS2, MTAP, EHD3, CMPK2, PROSER1, RPAIN, ABCA1, HSPB1, TMEM207, PGAP4, TMEM86B, BEND6, ZMYM1, CYP27B1, H1-3, KLK14, AGTPBP1, SURF2, YEATS2, HIBCH, UPK3BL1, TFEB,
PARVA, PAQR7, TANGO6, CCDC186, SFTPC, RBM46, HPS3, TTC36, ANGEL1, CAPN1, MOB2, PEX6, CHPF, IMPA1, LYRM1, TRIM42, DNPEP, PPP2R2A, VGLL4, DBH, CCDC110, MAP1B, TMEM43, FHIP2A, GIMAP1-GIMAP5,
SIAE, SYNC, GLYAT, REL, DDX10, ABHD17A, RPS6KB1, EEF1AKMT2, LCP1, MOCS3, UTP14A, PPIG, ANXA4, COMMD9, MAK16, CALR, WDR59, FKBP11, STX8, ENTPD3, DPYSL3, TUBA1B, GANC, VSX1, IGHMBP2,
HSPB2, ZNF449, ATG2A, JAK1, DDX56, TSEN15, CLIC3, TSPAN12, TM2D1, LGALS1, CST8, TRAPPC1, SHCBP1, CA1, EPB41L3, MFAP3L, SPARCL1, ITPR3, DHRS1, DCAF12, EMID1, C6orf47, KLHL9, FERMT3, IZUMO3,
ING3, CALCB, POLR1F, BCHE, GGA3, C8orf58, SMIM20, EXOC2, PDCD6IP, PRMT9, PFN3, APMAP, HSPB8, TXNRD1, PRXL2B, FGF18, CAST, FBXW10, RPGRIP1L, MRPS10, CTHRC1, METAP1, CEP152, MAP3K13, MSN,
PRDX2, DMGDH, ZNF526, ZDHHC3, RPP30, MRPS33, RAB3GAP2, HTRA4, LIG3, NEUROD4, POLG2, SKIC2, ENPEP, CDA, UFM1, NFKBIB, CD164L2, TREX2, AHDC1, SNIP1, APOH, MSC, SMYD4, ANXA9, GXYLT2,
PCYT1A, DTX3L, IL40, THG1L, EPC2, FES, MRPL18, COASY, CCR9, ASB13, EDEM3, MON1A, GEMIN8, SPIRE2, SPDYA, SPR, POLL, LMOD2, SUPV3L1, PDE12, C2orf69, POLR2J, UBLCP1, GPR68, TUBB3,
CEP295, DYNC1LI2, SRP19, TEX55, COPS8, CCDC43, NOL12, PTTG1, ARHGAP9, ESRP2, PTGDR2, SYNDIG1, PRIMPOL, SMIM19, ENTPD7, ABCB9, TREML2, ECSCR, DIAPH1, MUC5B, ERAL1, PTHLH, HTRA1, ADAM23, COQ3,
PHTF1, XKR6, GLRX, TELO2, NDUFV2, TSEN2, CKB, TGM1, CDK8, CPEB1, MVB12A, MEA1, PIN1, SAP30L, TPP2, CHCHD7, PHIP, TMEM184C, UBE2V2, NDUFB2, MTIF3, CCDC87, CMC1, LGALS2, ESYT1,
CCDC92, POLR1E, BRAT1, M6PR, NUCB1, SLC6A2, ELMOD2, BCO1, NCOA7, MTHFD1, INSR, AK8, TMX3, EDF1, CREBL2, ACOX2

Low expression (261):
SLC35F4, C8orf74, STXBP2, LOC152586, RBM39, MANSC4, SUSD5, OR2T1, RNF169, MEIOC, XRCC2, ASB2, ITGA1, RNF2, POLQ, RAD51D, OR1I1, FJX1, SOX4, UNK, MFSD2B, MYBPC2, TPM3, PCDHGA10, FOXL1,
ACKR2, FRMD6, HACD4, TREM1, HIC1, PARD6G, SENP1, SLC10A1, HEG1, ZC3H6, GPR161, PRG2, POF1B, PHETA2, BSX, FRAS1, CRABP2, MPZL3, EN2, SRPX, FAM217B, TRPC4, C1QTNF2, TMEM95, LAMC1,
IRF7, SLC66A1, TOM1L1, NLRC4, NUPR1, HAND1, FOXD1, EFCAB6, SYNPO, KIF4A, RBM44, SLC26A3, C11orf91, SLC6A6, CCL5, SECTM1, NHERF4, NEK8, ARL4A, LIPG, TAS2R13, FOXG1, FBXO17, TAS2R42, SLC66A2,
ZC3H12B, OR5I1, AMER3, F11R, TNFAIP2, RTN4RL1, IYD, MIXL1, ABCB7, CNTLN, HSPA12B, GABRG3, GSC2, CCDC15, PARD6B, TENT2, EPHX3, WNT5A, LRRK2, KLF4, GNG10, CALB1, WDR38, APOA5, LHX2,
TICAM1, TIPE1, CCDC63, HOOK1, LYSMD3, SLC6A3, MEF2C, LHFPL1, PPIC, TCEANC, PCDHGA7, ZNF616, FOXA1, SLURP1, CD37, ARID5A, SPNS3, KDM6A, HOXA9, FOS, RNASE12, FCGR2A, ITGAM, NOS3, PCDHGA1,
OSBPL3, COQ4, FAT4, CCDC27, TSPAN14, RELL1, PCDHGA12, ISLR, LRRC30, KLHL3, SLC6A13, COL22A1, KNL1, SYT8, PRF1, LYPD6, MYOM3, CCND1, GATA2, SLC25A41, OR2C1, ERCC8, B3GNT2, CYP17A1, MARCKSL1,
POLE2, KCNG3, P2RY1, VANGL1, SVBP, FZD3, BTG4, SBF2, NCOR1, VAX1, PLK5, GALNT14, SLC13A4, TNFRSF19, DNAJB13, ADORA2B, RPL27, ATF5, AUTS2, LINGO2, PNRC2, DPY19L2, NXPH2, CTDSP1, GLCE,
PLXNC1, SNAI2, SLC6A20, LHFPL2, RAB8B, PIGW, CEP112, RGL3, COL9A3, CRHR2, OXGR1, GPX8, ING5, BAHCC1, ZNF865, MYOD1, BMP2, EGR3, C1QTNF4, CCSER1, OR6A2, MTA1, RAG1, TERB1, DHTKD1,
LIF, DXO, TRIP13, GPAT2, GPR19, H2AC15, TBC1D21, MFGE8, CUL7, MINDY4, PNOC, DENND10, MMP21, BCL11A, OIP5, CCR8, MPZL1, PLCB3, ARSB, SPEF2, OR10J5, GATA3, ARHGEF7, PSAPL1, CLPX,
TXLNB, IL17F, SEMA4C, TULP3, ALG3, SLC22A6, CXCL14, MED1, GRB7, OLFML1, RHBDF1, AIF1, KLRB1, EBF1, KLHL5, AMELY, EPCIP, COMMD3-BMI1, AGPAT2, MARVELD1, SH3YL1, NFYA, PCDHGA4, MAP3K10, UNC5D,
RMDN1, ARMC12, SLPI, MEI4, ADAM29, AQR, NEURL4, PCDHGA11, PDGFRA, PCSK4, PHC1
